Organism: Drosophila melanogaster
Source: FlyBase phenotype annotations (phenotypic class, or the anatomical structure affected)

Genes whose perturbation gives this phenotype (3):
- if (inflated): if<B4> PMID:8026331
- mys (myospheroid): mys<11> PMID:8026331
- numb (numb): numb<1> PMID:8426233

Phenotype: muscle cell of abdominal 7 ventral longitudinal muscle 1
Any muscle cell (FBbt:00005074) that is part of some abdominal 7 ventral longitudinal muscle 1 (FBbt:00058739).
Identifier: FBbt:00000937
Synonyms: A7 VL1 cell
Parent terms: is a muscle cell of A1-7 ventral longitudinal muscle 1; is a abdominal 7 ventral longitudinal muscle cell; part of abdominal 7 ventral longitudinal muscle 1
